cystic kidney disease
Saccharomyces cerevisiae S288C, Alliance of Genome Resources disease annotations

A kidney disease that is characterized by the formation of cysts (fluid-filled sacs) in and around the kidney.

Identifier: DOID:2975
Synonyms: cystic kidney; cystic kidney diseases; cystic kidneys; Cystic Renal Disease
Parent terms: is a kidney disease
Child terms with annotated genes: polycystic kidney disease (23); nephronophthisis (1)
Evidence codes: IEA electronic annotation

Associated genes (1):
- YLL032C (uncharacterized protein): implicated via orthology, IEA based on BicC (Dme)

Further genes annotated to more specific terms (24):
- ALG5 (dolichyl-phosphate beta-glucosyltransferase)
- ALG9 (dolichyl-P-Man:Man(6)GlcNAc(2)-PP-dolichol alpha-1,2-mannosyltransferase)
- AQY1 (Aqy1p)
- BOR1 (Bor1p)
- ERV1 (flavin-linked sulfhydryl oxidase)
- HDA1 (histone deacetylase HDA1)
- HOS4 (Hos4p)
- HSE1 (ESCRT-0 subunit protein HSE1)
- ICP55 (aminopeptidase)
- IFA38 (ketoreductase)
- MIH1 (putative tyrosine protein phosphatase MIH1)
- PLB1 (lysophospholipase)
- PLB2 (lysophospholipase)
- PLB3 (lysophospholipase)
- ROT2 (glucan 1,3-alpha-glucosidase ROT2)
- SCH9 (serine/threonine protein kinase SCH9)
- SCJ1 (Scj1p)
- SOD1 (superoxide dismutase SOD1)
- SPO1 (putative carboxylic ester hydrolase)
- TOR1 (phosphatidylinositol kinase-related protein kinase TOR1)
- TOR2 (phosphatidylinositol kinase-related protein kinase TOR2)
- VPS30 (beclin 1)
- YLL053C (uncharacterized protein)
- YPK3 (putative protein kinase YPK3)
